Organism: Homo sapiens
Source: Probes & Drugs

Targets (6):
- AMPC: biochemical pActivity 4.35
- KMT2A (lysine methyltransferase 2A): biochemical pActivity 4.6
- MEN1 (menin 1): biochemical pActivity 4.6
- MRGPRX2 (MAS related GPR family member X2): biochemical pActivity 7.01
- PRNP (prion protein (Kanno blood group)): cellular pActivity 5.46
- RORC (RAR related orphan receptor C): biochemical pActivity 4.92

Compound: PD243184
